Organism: Homo sapiens
Source: miEAA, NPInter mature

microRNAs (33):
hsa-miR-19a-3p hsa-miR-1252-5p hsa-miR-525-3p hsa-miR-145-3p hsa-miR-3145-3p hsa-miR-545-3p hsa-miR-513b-5p hsa-miR-517-5p hsa-miR-2117 hsa-miR-584-5p hsa-miR-518c-3p hsa-miR-10b-3p hsa-miR-4307 hsa-miR-548p hsa-miR-570-3p hsa-miR-3163 hsa-miR-29b-1-5p hsa-miR-4251 hsa-miR-589-3p hsa-miR-491-3p hsa-miR-19b-1-5p hsa-miR-3154 hsa-miR-29b-2-5p hsa-miR-549a-3p hsa-miR-520a-3p
hsa-miR-137-3p hsa-miR-450a-5p hsa-miR-942-5p hsa-miR-379-3p hsa-miR-664a-3p hsa-miR-3201 hsa-miR-340-3p hsa-miR-4282

microRNA set: LPPR4
